Organism: Homo sapiens
Source: Probes & Drugs

Targets (9):
- HDAC1 (histone deacetylase 1): cellular pActivity 5.55
- HDAC2 (histone deacetylase 2): cellular pActivity 5.55
- HDAC3 (histone deacetylase 3): cellular pActivity 5.55
- HDAC4 (histone deacetylase 4): biochemical pActivity 7.0; cellular pActivity 7.7
- HDAC5 (histone deacetylase 5): biochemical pActivity 6.6
- HDAC7 (histone deacetylase 7): biochemical pActivity 6.64
- HDAC8 (histone deacetylase 8): cellular pActivity 5.55
- HDAC9 (histone deacetylase 9): biochemical pActivity 6.66
- VHL (von Hippel-Lindau tumor suppressor): cellular pActivity 8.4

Compound: PD216396
